Organism: Mus musculus
Source: CellMarker 2.0
Tissue: Heart
Condition: normal

Marker genes (1):
- Ptprc (protein tyrosine phosphatase receptor type C): experiment (PMID 33469230)

Cell type: Leukocyte, Heart
Cell Ontology: CL:0000738
Papers: TEAD4 protects against necroptosis in postmitotic cardiomyocytes through regulation of nuclear DNA-encoded mitochondrial genes. Cell death and differentiation 2021 (PMID 33469230)
